triterpenoid biosynthetic process
Gallus gallus, Gene Ontology annotations

The chemical reactions and pathways resulting in the formation of triterpenoid compounds, terpenoids with six isoprene units.

Identifier: GO:0016104
Synonyms: triterpenoid anabolism; triterpenoid biosynthesis; triterpenoid formation; triterpenoid synthesis
Parent terms: is a triterpenoid metabolic process; is a terpenoid biosynthetic process
Aspect: biological process
Evidence codes: IEA electronic annotation

Genes annotated directly (1):
- LMBR1 (limb development membrane protein 1): involved in, IEA
